GO term: K63-linked deubiquitinase activity
Species: Gallus gallus
Database: Gene Ontology annotations
Description: Hydrolysis of a ubiquitin unit from a ubiquitinated protein linked via the Lys63 residue of ubiquitin.
Identifier: GO:0061578
Synonyms: K63-specific deubiquitinase activity; Lys63-specific deubiquitinase activity
Parent terms: is a deubiquitinase activity
Aspect: molecular function
Evidence codes: IBA biological aspect of ancestor; IEA electronic annotation

Genes annotated directly (5):
- CYLD (CYLD lysine 63 deubiquitinase): enables, IBA; IEA
- LOC420294 (cylindromatosis-like): enables, IBA
- OTUD4 (OTU deubiquitinase 4): enables, IBA; IEA
- STAMBP (STAM binding protein): enables, IEA; IBA
- STAMBPL1 (STAM binding protein like 1): enables, IEA; IBA

Genes annotated directly: enables, IEA (5):
- BRCC3 (BRCA1/BRCA2-containing complex subunit 3)
- PSMD14 (proteasome 26S subunit, non-ATPase 14)
- USP53 (ubiquitin specific peptidase 53)
- USP54 (ubiquitin specific peptidase 54)
- USP8 (ubiquitin specific peptidase 8)
